Organism: Homo sapiens
Source: Harmonizome dataset HPO Gene-Disease Associations
Set type: phenotype
Association: gene-phenotype associations by mapping disease genes to disease phenotypes
Measurement: association by data aggregation

Genes (12):
AIP, CBS, COL1A1, COL1A2, FKBP10, GORAB, IDUA, IFITM5, KIF22, NOTCH2, SERPINF1, ZBTB20

Set: biconcave vertebral bodies
Exaggerated concavity of the anterior or posterior surface of the vertebral body, i.e., the upper and lower vertebral endplates are hollowed inward. (Human Phenotype Ontology, HP_0004586)
Link: http://compbio.charite.de/hpoweb/showterm?id=HP:0004586
